Phenotype: resistance to chemicals: decreased (oleic acid)
Species: Saccharomyces cerevisiae S288C
Database: Saccharomyces Genome Database phenotype annotations
Parent terms: is a resistance to chemicals: decreased

Genes whose perturbation gives this phenotype (130):
- ADR1 (DNA-binding transcription factor ADR1): null, systematic mutation set, growth inhibited by both oleic acid and palmitoleic acid PMID:23071506
- AIM26 (Aim26p): null, systematic mutation set, growth inhibited by both oleic acid and palmitoleic acid PMID:23071506
- AKR1 (palmitoyltransferase AKR1): null, systematic mutation set, growth inhibited by both oleic acid and palmitoleic acid PMID:23071506
- ALD4 (aldehyde dehydrogenase (NADP(+)) ALD4): null, systematic mutation set, growth inhibited by oleic acid while it is unaffected by palmitoleic acid PMID:23071506
- ALG8 (dolichyl-P-Glc:Glc1Man(9)GlcNAc(2)-PP-dolichol alpha-1,3-glucosyltransferase): null, systematic mutation set, growth inhibited by oleic acid while it is unaffected by palmitoleic acid PMID:23071506
- APQ12 (Apq12p): null, classical genetics, permissive temperature (23°C) PMID:20016074
- ARP1 (actin-related protein 1): null, systematic mutation set, growth inhibited by both oleic acid and palmitoleic acid PMID:23071506
- BEM1 (phosphatidylinositol-3-phosphate-binding protein BEM1): null, systematic mutation set, growth inhibited by both oleic acid and palmitoleic acid PMID:23071506
- BRL1 (Brl1p): conditional, classical genetics, permissive temperature (30°C), similar results with brl1-2 PMID:26432634
- BRO1 (Bro1p): null, systematic mutation set, growth inhibited by both oleic acid and palmitoleic acid PMID:23071506
- BRR6 (Brr6p): conditional, classical genetics, permissive temperature (30°C) PMID:20016074; conditional, classical genetics, permissive temperature (30°C) PMID:26432634; conditional, classical genetics, permissive temperature (30°C), sensitive to the unsaturated fatty acid, oleic acid PMID:34549174
- BUD14 (protein phosphatase regulator BUD14): null, systematic mutation set, growth inhibited by oleic acid while it is unaffected by palmitoleic acid PMID:23071506
- CBS1 (Cbs1p): null, systematic mutation set, growth inhibited by both oleic acid and palmitoleic acid PMID:23071506
- CIK1 (Cik1p): null, systematic mutation set, growth inhibited by both oleic acid and palmitoleic acid PMID:23071506
- CIN8 (kinesin motor protein CIN8): null, systematic mutation set, growth inhibited by oleic acid while it is unaffected by palmitoleic acid PMID:23071506
- CLB4 (B-type cyclin CLB4): null, systematic mutation set, growth inhibited by both oleic acid and palmitoleic acid PMID:23071506
- CSF1 (Csf1p): null, systematic mutation set, growth inhibited by oleic acid while it is unaffected by palmitoleic acid PMID:23071506
- CVM2 (Cvm2p): null, systematic mutation set, growth inhibited by both oleic acid and palmitoleic acid PMID:23071506
- DFG5 (putative mannan endo-1,6-alpha-mannosidase): null, systematic mutation set, growth inhibited by oleic acid while it is unaffected by palmitoleic acid PMID:23071506
- DJP1 (Djp1p): null, systematic mutation set, growth inhibited by both oleic acid and palmitoleic acid PMID:23071506
- DMA1 (ubiquitin-conjugating protein DMA1): null, systematic mutation set, growth inhibited by oleic acid while it is unaffected by palmitoleic acid PMID:23071506
- DOA1 (Doa1p): null, systematic mutation set, growth inhibited by both oleic acid and palmitoleic acid PMID:23071506
- DOA4 (ubiquitin-specific protease DOA4): null, systematic mutation set, growth inhibited by both oleic acid and palmitoleic acid PMID:23071506
- DPL1 (sphinganine-1-phosphate aldolase DPL1): null, systematic mutation set, growth inhibited by oleic acid while it is unaffected by palmitoleic acid PMID:23071506
- ECM33 (Ecm33p): null, systematic mutation set, growth inhibited by both oleic acid and palmitoleic acid PMID:23071506
- ELO2 (fatty acid elongase ELO2): null, systematic mutation set, growth inhibited by oleic acid while it is unaffected by palmitoleic acid PMID:23071506
- ERG2 (C-8 sterol isomerase ERG2): null, systematic mutation set, growth inhibited by both oleic acid and palmitoleic acid PMID:23071506
- ERG6 (sterol 24-C-methyltransferase): null, systematic mutation set, growth inhibited by both oleic acid and palmitoleic acid PMID:23071506
- FMP49 (Fmp49p): null, systematic mutation set, growth inhibited by oleic acid while it is unaffected by palmitoleic acid PMID:23071506
- GAL11 (Gal11p): null, systematic mutation set, growth inhibited by both oleic acid and palmitoleic acid PMID:23071506
- GAL83 (Gal83p): null, systematic mutation set, growth inhibited by oleic acid while it is unaffected by palmitoleic acid PMID:23071506
- GEP4 (phosphatidylglycerophosphatase): null, systematic mutation set, growth inhibited by both oleic acid and palmitoleic acid PMID:23071506
- GET2 (GET complex subunit GET2): null, systematic mutation set, growth inhibited by both oleic acid and palmitoleic acid PMID:23071506
- GPT2 (bifunctional glycerol-3-phosphate/glycerone-phosphate O-acyltransferase GPT2): null, systematic mutation set, growth inhibited by oleic acid while it is unaffected by palmitoleic acid PMID:23071506
- GUP1 (O-acyltransferase): null, systematic mutation set, growth inhibited by both oleic acid and palmitoleic acid PMID:23071506
- HHY1 (Hhy1p): null, systematic mutation set, growth inhibited by both oleic acid and palmitoleic acid PMID:23071506
- HOF1 (formin-binding protein HOF1): null, systematic mutation set, growth inhibited by both oleic acid and palmitoleic acid PMID:23071506
- HTZ1 (histone H2AZ): null, systematic mutation set, growth inhibited by both oleic acid and palmitoleic acid PMID:23071506
- HXT4 (hexose transporter HXT4): null, systematic mutation set, growth inhibited by both oleic acid and palmitoleic acid PMID:23071506
- ILM1 (Ilm1p): null, systematic mutation set, growth inhibited by oleic acid while it is unaffected by palmitoleic acid PMID:23071506
- IRA2 (Ras GTPase activating protein IRA2): null, systematic mutation set, growth inhibited by oleic acid while it is unaffected by palmitoleic acid PMID:23071506
- IXR1 (DNA-binding transcription repressor IXR1): null, systematic mutation set, growth inhibited by both oleic acid and palmitoleic acid PMID:23071506
- KCS1 (inositol polyphosphate kinase KCS1): null, systematic mutation set, growth inhibited by both oleic acid and palmitoleic acid PMID:23071506
- KSP1 (putative serine/threonine protein kinase KSP1): null, systematic mutation set, growth inhibited by both oleic acid and palmitoleic acid PMID:23071506
- LAP3 (bleomycin hydrolase): null, systematic mutation set, growth inhibited by oleic acid while it is unaffected by palmitoleic acid PMID:23071506
- LGE1 (Lge1p): null, systematic mutation set, growth inhibited by both oleic acid and palmitoleic acid PMID:23071506
- MCK1 (serine/threonine/tyrosine protein kinase MCK1): null, systematic mutation set, growth inhibited by oleic acid while it is unaffected by palmitoleic acid PMID:23071506
- MDM31 (Mdm31p): null, systematic mutation set, growth inhibited by oleic acid while it is stimulated by palmitoleic acid PMID:23071506
- MET18 (Met18p): null, systematic mutation set, growth inhibited by oleic acid while it is stimulated by palmitoleic acid PMID:23071506
- MFM1 (Mfm1p): null, systematic mutation set, growth inhibited by oleic acid while it is unaffected by palmitoleic acid PMID:23071506
- MFT1 (Mft1p): null, systematic mutation set, growth inhibited by oleic acid while it is unaffected by palmitoleic acid PMID:23071506
- MRS2 (Mrs2p): null, systematic mutation set, growth inhibited by oleic acid while it is stimulated by palmitoleic acid PMID:23071506
- MSN5 (karyopherin MSN5): null, systematic mutation set, growth inhibited by oleic acid while it is unaffected by palmitoleic acid PMID:23071506
- MTC7 (Mtc7p): null, systematic mutation set, growth inhibited by oleic acid while it is unaffected by palmitoleic acid PMID:23071506
- MUB1 (MYND-type zinc finger protein MUB1): null, systematic mutation set, growth inhibited by oleic acid while it is unaffected by palmitoleic acid PMID:23071506
- NEM1 (Nem1-Spo7 phosphatase catalytic subunit NEM1): null, systematic mutation set, growth inhibited by oleic acid while it is unaffected by palmitoleic acid PMID:23071506
- NPL3 (mRNA-binding protein NPL3): null, systematic mutation set, growth inhibited by oleic acid while it is unaffected by palmitoleic acid PMID:23071506
- OAF1 (oleate-activated transcription factor OAF1): null, systematic mutation set, growth inhibited by both oleic acid and palmitoleic acid PMID:23071506
- OPT1 (oligopeptide transporter OPT1): null, systematic mutation set, growth inhibited by both oleic acid and palmitoleic acid PMID:23071506
- ORM2 (sphingolipid homeostasis protein ORM2): null, classical genetics, severe growth retardation PMID:36719521
- PDE2 (3',5'-cyclic-nucleotide phosphodiesterase PDE2): null, systematic mutation set, growth inhibited by both oleic acid and palmitoleic acid PMID:23071506
- PEX1 (AAA family ATPase peroxin 1): null, systematic mutation set, growth inhibited by both oleic acid and palmitoleic acid PMID:23071506
- PEX10 (ubiquitin-protein ligase peroxin 10): null, systematic mutation set, growth inhibited by both oleic acid and palmitoleic acid PMID:23071506
- PEX12 (ubiquitin-protein ligase peroxin 12): null, systematic mutation set, growth inhibited by both oleic acid and palmitoleic acid PMID:23071506
- PEX13 (peroxin PEX13): null, systematic mutation set, growth inhibited by both oleic acid and palmitoleic acid PMID:23071506
- PEX15 (Pex15p): null, systematic mutation set, growth inhibited by both oleic acid and palmitoleic acid PMID:23071506
- PEX19 (Pex19p): null, systematic mutation set, growth inhibited by both oleic acid and palmitoleic acid PMID:23071506
- PEX22 (ubiquitin-protein transferase activating protein PEX22): null, systematic mutation set, growth inhibited by both oleic acid and palmitoleic acid PMID:23071506
- PEX25 (Pex25p): null, systematic mutation set, growth inhibited by both oleic acid and palmitoleic acid PMID:23071506
- PEX3 (Pex3p): null, systematic mutation set, growth inhibited by both oleic acid and palmitoleic acid PMID:23071506
- PEX4 (E2 ubiquitin-protein ligase peroxin 4): null, systematic mutation set, growth inhibited by both oleic acid and palmitoleic acid PMID:23071506
- PEX6 (AAA family ATPase peroxin 6): null, systematic mutation set, growth inhibited by both oleic acid and palmitoleic acid PMID:23071506
- PEX7 (Pex7p): null, systematic mutation set, growth inhibited by both oleic acid and palmitoleic acid PMID:23071506
- PEX8 (Pex8p): null, systematic mutation set, growth inhibited by both oleic acid and palmitoleic acid PMID:23071506
- PFK2 (6-phosphofructokinase subunit beta): null, systematic mutation set, growth inhibited by both oleic acid and palmitoleic acid PMID:23071506
- PGD1 (Pgd1p): null, systematic mutation set, growth inhibited by oleic acid while it is unaffected by palmitoleic acid PMID:23071506
- PHB1 (prohibitin subunit PHB1): null, systematic mutation set, growth inhibited by both oleic acid and palmitoleic acid PMID:23071506
- PIP2 (oleate-activated transcription factor PIP2): null, systematic mutation set, growth inhibited by both oleic acid and palmitoleic acid PMID:23071506
- POT1 (acetyl-CoA C-acyltransferase): null, systematic mutation set, growth inhibited by both oleic acid and palmitoleic acid PMID:23071506
- PPE1 (phosphoprotein phosphatase methylesterase 1): null, systematic mutation set, growth inhibited by both oleic acid and palmitoleic acid PMID:23071506
- PPH3 (phosphoprotein phosphatase PP4 catalytic subunit PPH3): null, systematic mutation set, growth inhibited by oleic acid while it is unaffected by palmitoleic acid PMID:23071506
- PPM1 (leucine carboxy methyltransferase): null, systematic mutation set, growth inhibited by oleic acid while it is unaffected by palmitoleic acid PMID:23071506
- PRS3 (ribose phosphate diphosphokinase subunit PRS3): null, systematic mutation set, growth inhibited by oleic acid while it is unaffected by palmitoleic acid PMID:23071506
- PTH1 (aminoacyl-tRNA hydrolase): null, systematic mutation set, growth inhibited by oleic acid while it is unaffected by palmitoleic acid PMID:23071506
- RAD14 (DNA repair protein RAD14): null, systematic mutation set, growth inhibited by oleic acid while it is unaffected by palmitoleic acid PMID:23071506
- RAD6 (E2 ubiquitin-conjugating protein RAD6): null, systematic mutation set, growth inhibited by both oleic acid and palmitoleic acid PMID:23071506
- ROX1 (Rox1p): null, systematic mutation set, growth inhibited by oleic acid while it is unaffected by palmitoleic acid PMID:23071506
- RPL12B (60S ribosomal protein uL11 RPL12B): null, systematic mutation set, growth inhibited by oleic acid while it is unaffected by palmitoleic acid PMID:23071506
- RPL19B (60S ribosomal protein eL19 RPL19B): null, systematic mutation set, growth inhibited by oleic acid while it is unaffected by palmitoleic acid PMID:23071506
- RPL20A (60S ribosomal protein eL20 RPL20A): null, systematic mutation set, growth inhibited by oleic acid while it is unaffected by palmitoleic acid PMID:23071506
- RPL34A (60S ribosomal protein eL34 RPL34A): null, systematic mutation set, growth inhibited by oleic acid while it is unaffected by palmitoleic acid PMID:23071506
- RPL40B (ubiquitin-60S ribosomal protein eL40 RPL40B fusion protein): null, systematic mutation set, growth inhibited by oleic acid while it is unaffected by palmitoleic acid PMID:23071506
- SAC1 (phosphatidylinositol-3-phosphatase SAC1): null, systematic mutation set, growth inhibited by both oleic acid and palmitoleic acid PMID:23071506
- SAC7 (GTPase-activating protein SAC7): null, systematic mutation set, growth inhibited by oleic acid while it is unaffected by palmitoleic acid PMID:23071506
- SAP190 (Sap190p): null, classical genetics, growth inhibition by oleic acid is suppressed by addition of palmitoleic acid (0.03%) PMID:23071506; null, systematic mutation set, growth inhibited by oleic acid while it is unaffected by palmitoleic acid PMID:23071506
- SEC28 (coatomer subunit epsilon): null, systematic mutation set, growth inhibited by both oleic acid and palmitoleic acid PMID:23071506
- SHE4 (She4p): null, systematic mutation set, growth inhibited by oleic acid while it is unaffected by palmitoleic acid PMID:23071506
- SIT4 (type 2A-related serine/threonine-protein phosphatase SIT4): null, systematic mutation set, growth inhibited by both oleic acid and palmitoleic acid PMID:23071506
- SLI15 (Sli15p): null, systematic mutation set, growth inhibited by both oleic acid and palmitoleic acid PMID:23071506
- SPF1 (ion-transporting P-type ATPase SPF1): null, systematic mutation set, growth inhibited by both oleic acid and palmitoleic acid PMID:23071506
- SPO7 (Nem1-Spo7 phosphatase regulatory subunit SPO7): null, systematic mutation set, growth inhibited by oleic acid while it is unaffected by palmitoleic acid PMID:23071506
- SPT10 (Spt10p): null, systematic mutation set, growth inhibited by oleic acid while it is unaffected by palmitoleic acid PMID:23071506
- SPT20 (Spt20p): null, systematic mutation set, growth inhibited by oleic acid while it is unaffected by palmitoleic acid PMID:23071506
- SPT8 (SAGA complex subunit SPT8): null, systematic mutation set, growth inhibited by both oleic acid and palmitoleic acid PMID:23071506
- SSA3 (Hsp70 family ATPase SSA3): null, systematic mutation set, growth inhibited by oleic acid while it is unaffected by palmitoleic acid PMID:23071506
- SSD1 (mRNA-binding translational repressor SSD1): null, systematic mutation set, growth inhibited by both oleic acid and palmitoleic acid PMID:23071506
- SSZ1 (ribosome-associated complex protein SSZ1): null, systematic mutation set, growth inhibited by oleic acid while it is unaffected by palmitoleic acid PMID:23071506
- STE11 (mitogen-activated protein kinase kinase kinase STE11): null, systematic mutation set, growth inhibited by both oleic acid and palmitoleic acid PMID:23071506
- SWD3 (Swd3p): null, systematic mutation set, growth inhibited by both oleic acid and palmitoleic acid PMID:23071506
- SWI6 (transcriptional regulator SWI6): null, systematic mutation set, growth inhibited by both oleic acid and palmitoleic acid PMID:23071506
- TGL5 (triacylglycerol lipase): null, systematic mutation set, growth inhibited by oleic acid while it is unaffected by palmitoleic acid PMID:23071506
- THP1 (Thp1p): null, systematic mutation set, growth inhibited by both oleic acid and palmitoleic acid PMID:23071506
- THP2 (Thp2p): null, systematic mutation set, growth inhibited by oleic acid while it is unaffected by palmitoleic acid PMID:23071506
- UBI4 (ubiquitin): null, systematic mutation set, growth inhibited by both oleic acid and palmitoleic acid PMID:23071506
- UBR2 (putative ubiquitin-protein ligase UBR2): null, systematic mutation set, growth inhibited by both oleic acid and palmitoleic acid PMID:23071506
- VAM7 (Vam7p): null, systematic mutation set, growth inhibited by both oleic acid and palmitoleic acid PMID:23071506
- VAN1 (Van1p): null, systematic mutation set, growth inhibited by both oleic acid and palmitoleic acid PMID:23071506
- VPS24 (ESCRT-III subunit protein VPS24): null, systematic mutation set, growth inhibited by both oleic acid and palmitoleic acid PMID:23071506
- VPS27 (ESCRT-0 subunit protein VPS27): null, systematic mutation set, growth inhibited by oleic acid while it is unaffected by palmitoleic acid PMID:23071506
- WHI3 (mRNA-binding protein WHI3): null, systematic mutation set, growth inhibited by oleic acid while it is unaffected by palmitoleic acid PMID:23071506
- YDL118W: null, systematic mutation set, growth inhibited by oleic acid while it is unaffected by palmitoleic acid PMID:23071506
- YDR417C: null, systematic mutation set, growth inhibited by both oleic acid and palmitoleic acid PMID:23071506
- YGL024W: null, systematic mutation set, growth inhibited by oleic acid while it is unaffected by palmitoleic acid PMID:23071506
- YGL152C: null, systematic mutation set, growth inhibited by both oleic acid and palmitoleic acid PMID:23071506
- YIL102C (uncharacterized protein): null, systematic mutation set, growth inhibited by both oleic acid and palmitoleic acid PMID:23071506
- YJL211C: null, systematic mutation set, growth inhibited by both oleic acid and palmitoleic acid PMID:23071506
- YKE2 (tubulin-binding prefolding complex subunit YKE2): null, systematic mutation set, growth inhibited by both oleic acid and palmitoleic acid PMID:23071506
- YOL050C: null, systematic mutation set, growth inhibited by oleic acid while it is unaffected by palmitoleic acid PMID:23071506
- YPS7 (putative aspartic endopeptidase): null, systematic mutation set, growth inhibited by oleic acid while it is unaffected by palmitoleic acid PMID:23071506
- ZUO1 (zuotin): null, systematic mutation set, growth inhibited by oleic acid while it is unaffected by palmitoleic acid PMID:23071506
